protein heterodimerization activity
Drosophila melanogaster, Gene Ontology annotations

Binding to a nonidentical protein to form a heterodimer.

Identifier: GO:0046982
Parent terms: is a protein dimerization activity
Aspect: molecular function
Evidence codes: IDA direct assay; IEA electronic annotation; IMP mutant phenotype; IPI physical interaction; ISS sequence or structural similarity

Genes annotated directly (80):
- ase (asense): enables, IPI with da PMID:8565819
- Pburs (Partner of Bursicon): enables, IPI with Burs PMID:15811337
- Burs (Bursicon): enables, IPI with Pburs PMID:15811337
- RagA-B (Ras-related GTP binding A/B): enables, IPI with RagC-D PMID:14605208
- dpp (decapentaplegic): enables, IPI with scw PMID:15797386; IPI with scw PMID:24560644; IPI with gbb PMID:28924042
- exd (extradenticle): enables, IDA PMID:19481089; IPI with lab PMID:9405369
- dome (domeless): enables, IPI with et PMID:20689801; IPI with et PMID:26658615
- da (daughterless): enables, IPI with l(1)sc PMID:10373509; IPI with amos PMID:10707972; IPI with twi PMID:11688563; IPI with ato PMID:15485919; 6 more
- Gsc (Goosecoid): enables, IPI with oc PMID:9449676
- Gbeta76C (G protein beta subunit 76C): enables, IPI with Ggamma30A PMID:10608815
- Mondo (mondo): enables, ISS PMID:11230181
- Task7 (TWIK-related acid-sensitive K[+] channel 7): enables, IPI with Task6 PMID:17074048
- cyc (cycle): enables, IPI with Clk PMID:19376119
- nht (no hitter): enables, IPI with Taf12L PMID:15456720
- oc (ocelliless): enables, IPI with Gsc PMID:9449676
- 14-3-3epsilon (14-3-3epsilon): enables, IPI with 14-3-3zeta PMID:19920133
- EcR (Ecdysone receptor): enables, IMP PMID:22628309; IPI with usp PMID:8524239
- otk2 (off-track2): enables, IPI with otk PMID:25010066
- REPTOR-BP (REPTOR-binding partner): enables, IPI with REPTOR PMID:25920570
- dre4 (dre4): enables, IPI with Ssrp PMID:19605348; IPI with Ssrp PMID:20889714
- Ggamma30A (G protein gamma subunit 30A): enables, IPI with Gbeta76C PMID:10608815
- amos (absent MD neurons and olfactory sensilla): enables, IPI with da PMID:10707972; IEA
- Ten-a (Tenascin accessory): enables, IDA PMID:22425994; IEA
- trp (transient receptor potential): enables, IPI with trpl PMID:9215637
- lab (labial): enables, IPI with exd PMID:9405369
- GABA-B-R1 (metabotropic GABA-B receptor subtype 1): enables, IPI with GABA-B-R2 PMID:11168554
- Saf6 (SAGA factor-like TAF6): enables, IPI with Taf9 PMID:20008933
- svp (seven up): enables, IPI with EcR PMID:8524239; IEA
- otk (off-track): enables, IPI with otk2 PMID:25010066
- Clk (Clock): enables, IPI with cyc PMID:19376119
- mei-9 (meiotic 9): enables, IPI with Ercc1 PMID:10812334
- dysf (dysfusion): enables, IPI with tgo PMID:17628356
- cnc (cap-n-collar): enables, IPI with maf-S PMID:10952900
- et (eye transformer): enables, IPI with dome (part of negative regulation of receptor signaling pathway via JAK-STAT) PMID:26658615
- Trl (Trithorax-like): enables, IPI with Trl PMID:9241251
- Mnt (Mnt): enables, IPI with Max PMID:16055719; IPI with Sin3A PMID:16055719
- trpl (transient receptor potential-like): enables, IPI with trp PMID:9215637
- Ibf1 (Insulator binding factor 1): enables, IDA PMID:24502977
- Ssrp (Structure specific recognition protein): enables, IPI with dre4 PMID:19605348; IPI with dre4 PMID:20889714
- Ercc1 (Ercc1): enables, IPI with mei-9 PMID:10812334
- if (inflated): enables, IPI with mys PMID:7972082
- mys (myospheroid): enables, IPI with if PMID:7972082; IPI with mew PMID:7972082; IPI with scb PMID:9409675
- gbb (glass bottom boat): enables, IPI with dpp PMID:28924042
- HLH54F (HLH54F): enables, IPI with da PMID:9486535
- E(spl)m8-HLH (Enhancer of split m8, helix-loop-helix): enables, IPI with E(spl)m5-HLH PMID:8078474
- pnr (pannier): enables, IPI with ush PMID:9367990
- Max (Max): enables, IPI with Mnt PMID:16055719
- scw (screw): enables, IPI with dpp PMID:15797386; IPI with dpp PMID:24560644
- ac (achaete): enables, IPI with da PMID:1915272
- usp (ultraspiracle): enables, IMP PMID:22628309; IPI with EcR PMID:8524239
- Ten-m (Tenascin major): enables, IDA PMID:22425994; IEA
- Task6 (TWIK-related acid-sensitive K[+] channel 6): enables, IPI with Task7 PMID:17074048
- Taf9 (TBP-associated factor 9): enables, IPI with Saf6 PMID:20008933; IEA
- maf-S (maf-S): enables, IPI with cnc PMID:10952900
- RagC-D (Ras-related GTP binding C/D): enables, IPI with RagA-B PMID:14605208
- ato (atonal): enables, IPI with da PMID:15485919; IEA
- Hr38 (Hormone receptor-like in 38): enables, IMP PMID:22628309
- Taf12L (TBP-associated factor 30kD subunit alpha-2): enables, IPI with nht PMID:15456720; IEA
- sc (scute): enables, IPI with da PMID:1915272; IPI with da PMID:8565819; IEA
- trh (trachealess): enables, IPI with tgo PMID:9409674
- scb (scab): enables, IPI with Itgbn PMID:23426364; IPI with mys PMID:9409675
- E(spl)m5-HLH (Enhancer of split m5, helix-loop-helix): enables, IPI with E(spl)m8-HLH PMID:8078474
- Gyc88E (Guanylyl cyclase at 88E): enables, IPI with Gyc89Db PMID:15159437
- Itgbn (Integrin betanu subunit): enables, IPI with scb PMID:23426364
- mew (multiple edematous wings): enables, IPI with mys PMID:7972082
- Sin3A (Sin3A): enables, IPI with Mnt PMID:16055719
- cpb (capping protein beta): enables, IPI with FB:FBgn0289712 PMID:24788460
- kay (kayak): enables, IPI with Jra PMID:2116361
- hth (homothorax): enables, IDA PMID:19481089
- GABA-B-R2 (metabotropic GABA-B receptor subtype 2): enables, IPI with GABA-B-R1 PMID:11168554
- Gyc89Db (Guanylyl cyclase at 89Db): enables, IPI with Gyc88E PMID:15159437
- tgo (tango): enables, IPI with ss PMID:16631729; IPI with FB:FBgn0290398 PMID:17628356; IPI with sim PMID:9409674; IPI with sima PMID:9409674
- 14-3-3zeta (14-3-3zeta): enables, IPI with 14-3-3epsilon PMID:19920133
- cpa (capping protein alpha): enables, IPI with cpb PMID:24788460
- ss (spineless): enables, IPI with tgo PMID:16631729
- sim (single-minded): enables, IPI with tgo PMID:9409674
- l(1)sc (lethal of scute): enables, IPI with da PMID:10373509; IPI with da PMID:1915272; IPI with da PMID:8565819; IEA
- twi (twist): enables, IPI with da PMID:11688563
- Jra (Jun-related antigen): enables, IPI with kay PMID:2116361
- REPTOR (Repressed by TOR): enables, IPI with REPTOR-BP PMID:25920570

Genes annotated directly: enables, IEA (114):
- His4:CG33885 (histone H4)
- His2A:CG33844 (histone H2A)
- His4:CG33897 (histone H4)
- His2A:CG33835 (histone H2A)
- His2B:CG33882 (histone H2B)
- His2B:CG33896 (histone H2B)
- His2A:CG33838 (histone H2A)
- His2B:CG33870 (histone H2B)
- His3:CG33863 (histone H3)
- His3:CG33842 (histone H3)
- His4:CG33883 (histone H4)
- NC2beta (Negative Cofactor 2beta)
- Taf12 (TBP-associated factor 12)
- His2A:CG33841 (histone H2A)
- His2B:CG33910 (histone H2B)
- His2A:CG33856 (histone H2A)
- His4:CG33875 (histone H4)
- His3:CG33809 (histone H3)
- His2B:CG33904 (histone H2B)
- Spt7 (Spt7)
- His3:CG33815 (histone H3)
- His4:CG33877 (histone H4)
- His4:CG33869 (histone H4)
- His4:CG33907 (histone H4)
- His4:CG33909 (histone H4)
- His2B:CG33886 (histone H2B)
- His2B:CG33906 (histone H2B)
- His4:CG33903 (histone H4)
- His4:CG33901 (histone H4)
- His3:CG31613 (histone H3)
- His3:CG33824 (histone H3)
- His2A:CG33853 (histone H2A)
- His3:CG33845 (histone H3)
- His3:CG33866 (histone H3)
- Taf11 (TBP-associated factor 11)
- His4:CG33899 (histone H4)
- His4:CG33871 (histone H4)
- His4:CG33895 (histone H4)
- His2A:CG33850 (histone H2A)
- His2A:CG33820 (histone H2A)
- His3:CG33851 (histone H3)
- His3.3B (Histone H3.3B)
- His4r (Histone H4 replacement)
- His3:CG33827 (histone H3)
- His4:CG33873 (histone H4)
- Chrac-14 (Chromatin accessibility complex 14kD protein)
- His3:CG33830 (histone H3)
- CG43980 (uncharacterized protein)
- His3:CG33854 (histone H3)
- cato (cousin of atonal)
- mia (meiosis I arrest)
- His4:CG33887 (histone H4)
- His2A:CG31618 (histone H2A)
- His2B:CG33880 (histone H2B)
- His4:CG33881 (histone H4)
- His3:CG33833 (histone H3)
- His3:CG33848 (histone H3)
- His2B:CG33878 (histone H2B)
- His2B:CG33874 (histone H2B)
- Chrac-16 (Chromatin accessibility complex 16kD protein)
- His2B:CG17949 (histone H2B)
- His3:CG33818 (histone H3)
- cid (centromere identifier)
- His4:CG33889 (histone H4)
- Nf-YC (Nuclear factor Y-box C)
- NC2alpha (Negative Cofactor 2alpha)
- His2A:CG33862 (histone H2A)
- Taf4 (TBP-associated factor 4)
- His2A:CG33808 (histone H2A)
- His2A:CG33823 (histone H2A)
- His3:CG33812 (histone H3)
- Trmt112 (tRNA methyltransferase subunit 11-2)
- His2A:CG33826 (histone H2A)
- His2A:CG33832 (histone H2A)
- His2A:CG33847 (histone H2A)
- His4:CG33879 (histone H4)
- His3.3A (Histone H3.3A)
- His4:CG33891 (histone H4)
- His2A:CG33817 (histone H2A)
- His3:CG33836 (histone H3)
- Taf8 (TBP-associated factor 8)
- His2A:CG33859 (histone H2A)
- His2B:CG33872 (histone H2B)
- His2A:CG33814 (histone H2A)
- His3:CG33857 (histone H3)
- His2B:CG33868 (histone H2B)
- His2B:CG33892 (histone H2B)
- Spt3 (Spt3)
- His3:CG33839 (histone H3)
- His2B:CG33890 (histone H2B)
- His2B:CG33884 (histone H2B)
- Taf6 (TBP-associated factor 6)
- His2A:CG33865 (histone H2A)
- His2B:CG33900 (histone H2B)
- His2B:CG33888 (histone H2B)
- His3:CG33803 (histone H3)
- Nf-YB (Nuclear factor Y-box B)
- His4:CG31611 (histone H4)
- His2Av (Histone H2A variant)
- His4:CG33893 (histone H4)
- His2B:CG33876 (histone H2B)
- His3:CG33821 (histone H3)
- His2A:CG33829 (histone H2A)
- His2B:CG33894 (histone H2B)
- His4:CG33905 (histone H4)
- His3:CG33806 (histone H3)
- His3:CG33860 (histone H3)
- His2B:CG33898 (histone H2B)
- Taf13 (TBP-associated factor 13)
- His2B:CG33902 (histone H2B)
- PolE4 (DNA polymerase epsilon subunit 4)
- His2B:CG33908 (histone H2B)
- Sos (Son of sevenless)
- Taf3 (TBP-associated factor 3)

Genes annotated directly: enables, ISS (8):
APP-BP1, ItgaPS4, ItgaPS5, SMC1, SMC2, SMC3, spt4, Spt5
